# Bietti crystalline dystrophy

Organism: Homo sapiens
Source: Orphanet rare diseases and associated genes

A rare progressive autosomal recessive tapetoretinal degeneration disease, occurring in the third decade of life, characterized by small sparkling crystalline deposits in the posterior retina and corneal limbus in addition to sclerosis of the choroidal vessels and manifesting as nightblindness, decreased vision, paracentral scotoma, and, in the end stages of the disease, legal blindness.

Associated genes (1):
- CYP4V2 (cytochrome P450 family 4 subfamily V member 2): disease-causing germline mutation(s), PMID:15042513 PMID:21565171 PMID:22497028

Identifier: ORPHA:41751
Parent terms: is a Rare genetic isolated progressive predominantly macular disorder; is a Rare genetic isolated progressive predominantly chorioretinal disorder; is a Rare isolated progressive predominantly chorioretinal disorder; is a Rare isolated progressive predominantly macular disorder
